Pancreatic Carcinoma
Homo sapiens, Harmonizome dataset DisGeNET Gene-Disease Associations

A carcinoma that is manifested in cells found in the tissues of the pancreas.. Tumors or cancer of the PANCREAS. Depending on the types of ISLET CELLS present in the tumors, various hormones can be secreted: GLUCAGON from PANCREATIC ALPHA CELLS; INSULIN from PANCREATIC BETA CELLS; and SOMATOSTATIN from the SOMATOSTATIN-SECRETING CELLS. Most are malignant except the insulin-producing tumors (INSULINOMA).|A carcinoma that is located_in cells found in the tissues of the pancreas. (Experimental Factor Ontology, EFO_0002618)

Link: https://www.disgenet.org/browser/0/1/0/C0854776
Set type: disease
Association: gene-disease associations curated from genetic association studies
Measurement: genetic association by data aggregation from genome-wide association and other genetic association studies

Genes (2362):
PIK3CD, PRNP, HSP90B1, PRMT3, ICMT, TNS4, FH, CXCR3, MTA1, MNAT1, INPP4A, VIM, FLNA, ROR1, MUC17, FBXO32, KPNA7, WNT7B, NOC2L, HPSE, CYP1A1, GRB10, GPRC5A, MCAM, CA2,
PPP1R11, CDK5R1, SMARCA1, TLR8, NUP153, KDM5B, GSK3B, TNIP1, ING5, SERPINB2, DSTN, H4C3, GAD2, PPARGC1A, MYH14, STAT2, DAB2IP, SFTPD, ERBB3, CELF2, ALDH1A1, ASAH1, PTPRG, ATG5, BNIP3L,
NBN, RABIF, SPINK4, STK24, SMIM31, CXCR6, ERG, NEUROD1, DYNLL1, SLC5A1, CDKN1B, MDM2, NECTIN4, SLC16A3, ZG16B, ITGA1, ARID1A, NFAT5, RHOF, PRKAA2, TFEB, GUSB, PPIF, TMPRSS2, OGFR,
IRS2, SCT, SOX12, CAP1, HDAC1, KRT20, LILRB1, GADD45A, RSPO2, GC, EGLN2, CHKA, HMGB2, ERVW-1, SLC39A3, SLC5A8, GLUL, DDR1, UHRF1, AIMP1, UBA5, ZFX, LGALS3BP, AGO2, MMP16,
ABCC2, RPS15A, GLI1, ILK, LITAF, FAT1, PBRM1, TIMM8A, NTRK2, NFKBIA, H2AX, GSTO1, PDZK1, LGALS3, LOC102724023, AZGP1, GLS, MOK, F2RL1, MSLN, ANXA1, NKD1, BPHL, XCL1, PARP1,
XRCC2, LMLN, CES2, PLAC8, PRKDC, ERO1A, HMGB1, FBL, CCNE2, CCL2, MSC, LSM1, CUX1, ADRB3, PBX3, HES1, PDX1, BMP8B, ADH4, SKIL, IGF1, EREG, CARM1, MAP1A, PFKP,
CXCR5, RIGI, DHDDS, TACC3, HMOX1, RTN3, ACTB, SOAT1, IGFBP2, CLDN4, PRB2, NGFR, MMP12, CLTC, CNKSR1, IL6, LAMB3, STAT5B, REG1A, TBC1D9, TMPRSS3, PNO1, ARHGEF4, LIG3, ITCH,
DAB2, FAP, EPAS1, ABCB6, TXNIP, LXN, HSPB2, CLEC14A, GLI3, TNFRSF9, TM4SF5, PEG3, AGR2, MAP3K5, MRTFA, FOXO1, SAV1, AP4B1, EIF5A2, IGSF21, SLC16A1, RECQL5, GATA5, VEGFD, EPHB4,
IFNB1, MERTK, FBXL14, FOS, PIAS4, NNMT, AHSA1, TTK, FOXO3, SLCO1B1, FDPS, EWSR1, SLC9A1, SARDH, TMIGD2, UBL4A, TRIB1, GPR68, FKBP5, CD28, KIFAP3, HTRA2, SRL, SH3BP4, CCK,
GSTT1, USP44, GATA3, RFXAP, NME1, CYP24A1, CDX1, CCL21, P2RX7, CKAP4, JAG1, RAB23, RRM1, FRY, XPA, UBQLN1, CBLL2, IMMP2L, H4C15, SF3A1, S100PBP, GRP, SGSM3, ASPG, ATR,
GMNN, HDAC6, MLH1, IDH1, SOX2, RAB11A, FZD4, SMAD4, SSTR1, DAG1, E2F2, ATM, AKT2, ACADS, PPFIA4, TUSC2, TFCP2, GATD3, AKR1B10, ORM1, ITGAV, SSTR4, RIPK1, ARFRP1, IGF2R,
S100A7, AXL, NXT1, BIRC2, AGER, ETV5, CELA3B, GABRA3, FUT4, PTGS1, HAVCR2, CLDN1, CIT, BDNF, TMEM238L, ERCC1, MSTO1, TWF1, GALNT3, ADAM8, HSP90AB1, USP22, ARF6, ENG, BCL2L11,
NEU2, MAPK14, RABL3, APOBEC3B, MDH1, PRKAR1A, DNA2, MFN2, CXCL10, NEUROG1, ISG15, BCL2, MAP2K4, MAGT1, GATA2, NR1I2, FOXP1, ERBB4, PPIA, HRNR, FUT3, CTNNB1, ZNF35, HNRNPA2B1, PRSS2,
SFRP4, GRHL2, MST1, WNT10B, SIRT3, CRKL, ALOX15, RPS27A, TTLL4, MTHFR, CDKN2D, BCKDHB, MCPH1, CDK7, NETO2, CDH1, AIM2, F3, GRB7, CEP85L, EIF4A2, ILRUN, UGT1A7, COL6A3, CCL20,
RAB5A, HBEGF, ARG2, IFNA2, ATP6V0D1, HOXB6, DAPK2, DDT, NRAS, ANKRD1, HEATR1, TAGLN, ATAD2, TMEM158, CDK14, SYCP1, GSTM3, CXCR4, IER3, SLC6A8, DCC, ABCB1, RBM45, KIF20A, SNAI1,
TCEA3, P2RY6, AGTR1, H4C6, NEDD4, NPM1, DNMT3A, LTA4H, F11R, FANCG, EGLN3, KISS1, FUS, HYAL1, FRS2, RPS6KA1, FGFR2, PRRX1, NEDD9, CTDSP1, ANGPT1, HMGCR, CD34, RPS6KA2, UGT1A3,
EIF4E, ALB, SORBS2, ACE, HOXD13, MMRN2, LAT2, DRD2, H4C4, SUGCT, COMP, TSPAN8, KANK2, RIOX2, MUC4, CD163, MRGPRX4, EP300, USP15, CHD1L, EEF1A1, TGIF1, ECT2, RREB1, PCBD1,
RNF19A, AKT1, IL17RB, BBC3, FADS1, CYP2C19, SLCO6A1, XPC, ROCK1, STK4, EGF, ALDOA, HOXB8, MAP3K7, HFE, STMN1, PDGFB, TMPRSS13, VWCE, CX3CR1, LRG1, ARHGAP4, IL6ST, AHR, FBP1,
PRIMA1, NR1I3, RNF43, TIMP1, SPNS2, SETD1A, DNER, MAP3K4, CIP2A, SESN2, ARTN, SLC44A4, CETN1, TRIM63, CLDN5, H4C12, ZNRD2, PTGS2, TRIM31, RACK1, CCL1, FOLR1, NOTCH2, CSF3, PTGER4,
SRRM2, IL12A, POLQ, SMYD3, CC2D1A, MT-CO2, SLCO3A1, H4C13, HHLA2, DPYSL3, GDF2, FOXD1, NPY2R, IQGAP1, LRP1, LIN7C, LBR, MAP4K1, GIPC1, AGT, TGFBR1, S100A10, HOPX, S100A6, COL11A2,
SPINK1, BRCA2, HHAT, PIMREG, PFKFB4, CLDN8, RAP1B, CCT4, LRPPRC, SLC25A36, GEM, CCKBR, DST, BECN1, TSACC, LTB4R, ASCC1, RECQL, CD47, SERPINE1, NDRG1, PTHLH, IFNA1, PAWR, KMT2D,
ADGRG1, MUC5AC, CXCL12, MIA, CHRM3, EBPL, FN1, GABPA, TPSD1, PTPRA, CD248, PTAFR, ITGA6, CCN1, USP49, KDM5A, CDC42, KCMF1, NOTCH3, PARPBP, MAP2K2, AZIN2, CASP9, NBDY, MARK2,
CLEC7A, SOD2, RPS6KB1, APOE, SOS1, PTPN22, PSD4, EPCAM, FOXK1, RAC1, DYRK1A, E2F1, PTPRC, CDH3, HSPG2, BAG3, ALKBH3, SIM2, HEXIM1, DNAH5, CYP2B6, DAP, CSF1, PER1, PER3,
BAX, SARS1, MTR, HSF1, FERMT2, CSF1R, COMMD3-BMI1, SLC8A1, BMI1, MMRN1, IFNG, RMC1, ABCA4, TEK, ANP32B, CFLAR, MAGED1, RPE65, ANLN, STYK1, MUC5B, STK11, CDC20, PODXL, PRDX2,
EIF3F, EFEMP1, DUSP6, PPP1R2C, ADAMTS1, RADIL, CTSH, SERPINB5, NHERF2, PKM, ITGA5, NME5, FOXA1, WARS1, SLURP1, PSCA, ABCG2, ACTA2, C1GALT1C1, CXADR, HDAC2, TUG1, MITF, SPPL3, CD82,
RPTOR, PTCH1, MRPL28, ITGB6, TRIM69, ANGPTL2, GRM1, ASPH, HINT2, GEMIN2, MDC1, MED12, ITGA11, HLA-A, ERBB2, SSTR3, GPI, LOXL2, POSTN, ONECUT1, PPP5C, UCHL3, TNC, LMNB1, LIF,
LIPE, CTSD, CEP70, ROBO3, KDM2B, SMARCA4, LTB4R2, MT-ND2, HPGD, FBXW7, TSC1, GCKR, STK31, DEK, CS, ADAM9, ARHGEF2, OPRM1, HTR1B, MICAL3, PHGDH, EML5, NLRP2, CHD3, WARS2,
HSP90AA1, SPP1, LCN2, EFNB2, USP5, ACTR2, GSTP1, GSN, NHS, FLNB, RBM6, GOLM1, TNFRSF11B, RB1, SPG7, SOCS1, SGMS1, MAP3K3, ZNF608, KCNJ11, SLC39A4, WASF2, ASPN, MIB1, XPO1,
ASPM, CASP8, CDA, ADH6, BRD8, WNT5A, TERT, KLHL1, WTAP, GDF11, LMO4, NUF2, NKAIN2, FGF21, PCLAF, GPC5, GPT, IFNAR1, DKK1, FOXC1, USP39, SMURF2, VCL, BRCA1, DECR1,
PON1, ACVR1B, CTHRC1, SLCO4A1, NAT2, GPX1, CREM, PTK2, TNFAIP1, GTF2H5, SPAG6, NT5DC3, CDC25B, CCNA2, TEX11, EPHA2, RBM14, LMO2, LAG3, TNFSF13B, COPS6, LDLRAD3, FKBP4, BIRC5, MICOS10-NBL1,
TTR, IL2RA, EHMT2, KLF12, PDPN, MET, LIG4, KRT18, OGT, RGCC, AGTR2, EIF4A1, EIF4EBP1, NT5C1A, SQSTM1, NPY, TRPV6, PFKM, MMP11, MED19, FTO, ADH1B, POTEF, PLEC, CD40,
TMEM45B, KLK7, REST, CXCL1, KDM6B, APC, CD109, NOP2, SIRT1, CHPT1, CFB, ING4, PFDN5, AR, SOCS6, NQO1, DCN, TIMP2, ANXA8L1, SMUG1, RAD54L, KDM1B, PRMT1, VSIR, ALCAM,
NAT1, PMS1, TWIST1, ATG7, CEACAM3, CREBBP, ENTPD1, YAP1, TMEM204, PDLIM5, EBAG9, RASSF2, JDP2, STK38L, CYP3A4, GCHFR, HP, DKK3, CLOCK, DEFB4A, SLC22A3, SOX9, ANO9, MMP15, LGALS9,
PLG, BOK, ENO1, CDC7, PTPN11, PFN1, MMP7, ROBO1, CALR, RAF1, ESRP1, VIP, FGFR4, ETV4, GHR, COL4A2, RORB, VANGL1, TUSC3, RBMS3, RPS8, ENTPD8, RBPJ, VEGFA, SMAD2,
CCR6, RBM3, ANO1, MAP3K14, IGF2BP3, PRTN3, DNAAF3, HIF3A, HLA-B, BRSK2, FOXP3, EI24, CRYZ, TGFB1I1, NR1H4, CISD2, SYT9, TBX2, IKBKB, CMTM5, NRTN, WIF1, S100A2, CCKAR, HIPK2,
SBF2, ATF2, SYT1, NQO2, ARPC4, MSX2, ARPC1A, G3BP1, TFF2, MZB1, PRPF40A, CDX2, CMPK1, NR2C2, ANPEP, USP21, SMG1, LUM, ERO1B, BRD4, CDKN2B, MBD1, CD44, GP2, IGF2,
PRAP1, ZNF154, RELA, RNASEL, GORASP1, ID2, PAK3, DMAP1, SKP2, ATAD1, CDKN3, ISOC1, VDR, TNFSF13, HSPB1, BUB1B, FGF10, DCAF1, CCR2, KLK6, FOXL1, CDK16, TACSTD2, NTS, IRS1,
GPC3, MRGPRX3, MNMIP1, WWTR1, HAT1, ALPI, BTG2, FLT3, PON2, KDM4C, TRPM8, BMP4, PLK2, RHOB, IL17B, TCF7L2, PAX8, CDK2, GFPT1, FUBP1, TEAD1, PIK3CG, REM1, KDR, TGFBI,
PARP14, PGR, IL24, MMP9, ABCC3, NAA25, MICB, ST7L, CLDN7, ZFP36, TFPI2, TNFRSF10A, TNFRSF10D, TNFSF10, PLK4, EDIL3, ZNF281, COL18A1, RPL29, HCRTR1, PNMT, FZD6, NGF, AKT3, NFYA,
BICD2, PLXNA1, GCNT3, ST6GAL1, ASAP1, UCK2, CCL7, MMP13, MPL, TREM1, KRAS, BRI3BP, TXN, HHIP, SETD2, PDK4, SST, POMC, BACH1, TMPRSS9, TFRC, VCAN, CEACAM1, KEAP1, CUL4B,
SLC7A8, RPL39, PIP5K1B, WNT2, RBM5, DPP6, SLC6A14, SPHK1, GAD1, SRY, HIC1, ACVR1, FXYD3, TYRO3, RGN, JUNB, CDK2AP2, MRE11, BCR, EZH2, CHI3L1, COX8A, PER2, TAS2R10, BMAL1,
YY1, MEN1, GPR42, RAB31, PES1, PNPT1, CPB1, RARB, BHLHE23, A4GNT, SLC52A2, ANGPTL4, TRIM27, TPT1, TPM3, LPAR1, FAM133B, SSTR5, ANXA8, LIFR, RPL26, SERPING1, SEMA4D, LGALS1, APEX1,
SMO, BMP3, DAPK1, PAIP2B, HDAC3, CAST, RORA, MAP2K1, PADI4, NDRG2, PIN1, TP73, EGR3, SELE, DEFB4B, TRIM37, ADM, DIABLO, PDPK1, PTPA, USP9X, NOS2, BRD7, IL22, SCTR,
BSG, IL21, PKLR, HSPA4, MBD2, SOCS3, RAB2B, SIRT6, BGN, TRIM21, TLR6, PDK1, EML2, CSMD2, MIF, GOLGA6A, GPC4, KIF15, TFF1, PROK1, FGF13, WASF3, ME2, SDC1, MUTYH,
LAMC2, MYD88, BTF3, CDO1, NLRP1, SOD3, SDC3, DPP4, FATE1, ADRA2B, SLC7A5, PCSK6, IKZF3, SCAMP1, RAB20, HGFAC, NFE2, TGFBR2, SLC35F6, ABO, IGFBP3, DHX40, CCN2, MYC, ANG,
PKD1, ASS1, SSR2, TSLP, CHSY3, DOC2A, BCL9L, BCAR1, GGCT, NOX4, RET, WNT1, CALCR, TLR2, JAK2, PTGES, PIM1, GATA1, EPHA1, PPIB, CADM1, CLU, HOXB2, ARHGDIB, TNFRSF6B,
UGP2, H4C5, ARG1, MMP3, AGFG1, CAV1, BHLHE41, EMD, PARP10, RHBDF1, TGFB2, KLF2, INPP4B, RASAL2, ICAM2, MAP3K9, LOC105375355, UPRT, ETS1, AFAP1, YES1, DLEC1, TDG, YBX1, CDK1,
XRCC4, CSN2, RPAIN, EPHX2, CD80, PIK3CA, GLO1, LOC102724594, RERE, NLRP3, ADAM15, JAK1, NEO1, GPRC6A, PPARA, UBC, PLAUR, HOXA1, STAT1, LOC102724428, CFAP97, SMARCAD1, AIMP2, TUBB3, MED29,
SCAF11, MPST, FPR2, CD86, ARHGEF15, POLE, FOXQ1, IGF2BP2, POLDIP2, UTRN, MRGBP, MFAP5, ADAM28, PRDX6, UGT8, ACTN4, SF3B4, TOP2A, CSNK2A2, ARHGEF7, ZHX2, SLC1A2, SLC31A1, HLA-DOA, HIF1A,
APLP2, CCND3, RAP1A, LRP2, PHB1, KLF10, CBX7, TRPV1, ACP3, IL18BP, CFTR, IL2, TPX2, TLE1, GATA6, SATB2, BAG1, RPL10, CFL1, CTLA4, IFNA17, MRPS30, NELL1, RUVBL1, CES1,
EHMT1, TNIK, ANP32A, DGKA, MARCKSL1, PEG10, PVR, RBBP8, THBD, MR1, MEF2D, LDHB, BHLHE40, MTAP, TPD52L2, IL4, SCGB1D2, ARL2BP, MACC1, B3GNT6, BUB1, MEF2A, IL1B, PLEKHF1, VMP1,
CRP, SERPINA1, H4C1, BICD1, FSCN1, SMURF1, OGG1, MAPK9, EEF2K, CXCL5, CCT8, HSPB3, CXCL16, PNLIP, FHIT, NFE2L2, ZNRF3, EBI3, SMC2, DSPP, TFF3, REN, MYCBPAP, FGF7, PIK3R3,
TSPAN1, TLR1, REG3G, LEF1, THY1, TCEA2, IL17F, SPINT2, LOC102723407, PRMT5, CSF2, SLC25A16, F9, GAST, CHD7, PRKAB1, CDKN1A, NAF1, TF, SLC32A1, ITGB2, AIP, RXRA, CXCL8, MALT1,
PPARG, UBE2C, COL17A1, STING1, RASGRF1, FCGR3B, COMT, DCD, TMEFF2, FCN2, THBS1, ITGB1, EXO1, KLF4, AKR1A1, TCHP, AP2A1, SLPI, XK, MT1M, LTBP2, MAP3K1, MGMT, GRIA3, HPGDS,
S1PR1, TLK1, FASTKD2, APOC1, HMGA2, FER, ITGA2, CTSB, PBK, PAK1, DPYD, IL32, H4C14, ZGPAT, S100A4, SULF1, PKHD1, CCL5, MAPK3, CCSER1, RPSA, KCNH2, ADAM17, ADA2, SEMA7A,
BEST1, SYBU, ALOX12B, TRAF6, DNAI1, HMGA1, TP53, P2RX5, OXA1L, PRKCZ, SMN2, ENTPD2, SLC52A1, BCL10, CAT, MMP1, MAPK8, MAP4K4, PNPLA2, SOCS5, E2F3, DDX17, MAP2, IL9, CDK9,
IL17A, ILF2, NCOA3, NHERF1, SARS2, ALOX5, PIWIL2, MYRIP, CCN3, MANF, SPP2, IL18R1, PYY, SOX7, GSTM1, PPP1R13L, VASH1, NEUROG3, LAPTM4B, PRELP, BRD2, AFP, MBD3, TGFA, LASP1,
PMS2, CYP2A6, ATG12, SET, CD274, SLC38A7, PRRT2, PIWIL1, KLF9, TMED7, ODC1, PACC1, XIAP, DPEP1, CA9, SLC25A37, HSPD1, MAP2K7, PTF1A, HSPA9, GFRA1, RCBTB1, PRPF40B, IFNLR1, PAX5,
IGFBP1, EGFL7, LIMK1, SLC12A9, PTPN13, GLS2, OSM, VEGFB, GPR137, FBN2, ITK, TFIP11, LOC105371045, FLI1, PTPN14, LAMP1, PMAIP1, SLCO1B3, RUNX2, CD68, HMMR, MCC, TSC2, DCTD, PRDM14,
KLF5, TLR4, PTTG1, PAFAH1B2, CILK1, CBX3, FASN, CCND2, HNF4A, GCNT1, CD40LG, RAD50, NKRF, RMDN3, SLIT2, SFRP1, ADH1C, DMKN, NANOG, MKI67, CASP7, CYP2A13, ITGAM, TYMS, GPR87,
PEAK1, BNIP3, RGS16, CYP1B1, GOT1, KIF14, NTRK1, LTB, FANCC, LYPD5, ELAVL2, PROX1, TNFRSF10C, JUND, APIP, PAF1, SERBP1, KLF8, NOP14, NES, TNFRSF1A, MUC1, CRMP1, SATB1, SPINK7,
GRAP2, CDK15, MDK, GDF15, VEGFC, TLR9, ERCC5, CPE, APOL1, DNMT1, MYH9, PKN1, NTSR1, PDGFA, CDH17, MTA2, MRC1, RRM2, HSPA14, LPAR3, ADAT2, ENPP1, CHGA, NTF3, CD59,
TRIM29, DCX, COL5A2, MCM8, BHLHA15, SLC68A1, FERMT1, CLIC4, TM7SF2, RIPK4, DYRK1B, ROCK2, SKI, CBL, CDK4, CDH13, HNRNPU, KLRK1, CNDP2, GSK3A, ACE2, BGLAP, NMU, H4C8, ANXA2,
YTHDF2, EGR1, MCTS1, MVP, PTPN1, CEP55, WDR5, COL11A1, LEP, OCIAD1, SEPTIN9, IFIT3, GATA4, TRIM59, EPS8, CHEK2, DLL1, RAD51, GADL1, PRR11, DDB2, CXCL14, SLFN5, NT5E, XRCC3,
DCLK1, RBP4, LIMS1, MPO, IGF1R, ISG20, MOB4, TAGLN2, SIK1, UHRF2, FGF2, BHLHE22, PDGFRB, PRPF31, PRKACG, S100A11, STAT3, CACUL1, CYP17A1, ANXA6, ARID1B, EEF1A2, TIAM1, CST1, IDO2,
PAPOLA, CD24, MICU1, PIM3, LDHA, CCR7, DES, PINK1, CUBN, PTCH2, RBP1, REG3A, HNF4G, CCL18, KLRC4-KLRK1, SREBF1, NFATC2, ST3GAL4, S100B, MACROD1, STIM1, MAT1A, LOX, ITGB4, CDC25C,
PSMD9, IQSEC1, USP34, LDLRAD4, SEMA3C, SLCO2B1, IL11, CEACAM7, OIT3, PTPRU, IL18, DLC1, CLIC1, FLT1, SRC, TACR1, CDK6, AKR1B1, PRKN, DLD, IFI27, CTSE, GJB2, NSUN5, SLC5A5,
GAS6, HOXB9, ANXA11, SLC2A1, TRAF2, TCEA1, NPC1, NRP2, RAG2, DHCR24, UBE2S, EPHB1, SCPEP1, ELAVL1, TMEM97, EMB, UGT1A1, AGPAT1, CYP1A2, FBLN2, LRP6, VSX1, TWIST2, PSMD10, IGSF1,
DNMT3B, SF3B6, GDNF, IARS1, MAK16, PRKAG2, COL1A1, MAPK1, ADAMTS8, IL27, TLR7, DYNC2H1, WNT2B, PLA2G4A, PROKR2, DNM1L, COL1A2, MAP4K5, ATF3, SPARCL1, OXER1, NR1H2, VHL, CLCA1, CHRNA7,
IAPP, RASSF1, PTBP1, NTN1, AURKA, MMP2, ZFR, KCNN4, CRK, ADAM10, LLGL1, PDCD4, NAE1, NFATC1, BCL6, TP63, U2AF1, GPX2, ABCC5, CAV2, RALBP1, CTRL, SACK1A, GRK2, PSENEN,
SREBF2, BNC1, OR10A4, PRB1, NCAPH, EEF1G, DAPK3, EFNA2, P4HA2, PAX6, CAD, RHOC, SYCE1L, IGFBP7, GALNT5, PSG2, CELA1, KRT17, CYP2R1, MUC6, PGK1, PYCARD, PRKCA, CCL14, HTRA1,
STUB1, CASP3, PSME3, RUNX1, NIBAN2, APRT, F2RL3, OGDHL, IFNA13, OSBPL5, GALNT14, TCTN1, CHD5, IL17D, SELP, CCNG1, CAPN1, DMD, STRN4, ADAM12, H1-4, FOXA2, MECP2, PLAT, RUNX3,
H4C9, QSOX1, GCK, FSTL1, MRGPRX1, BAG5, MPRIP, RAP1GAP, COL6A1, MAP3K10, CASR, CCNB1, GAPDH, DLL3, NRG1, FOXB2, LGALS4, MAGEA3, TGFB1, RMDN2, MARVELD3, RAB38, TMSB10, ASTL, PLAU,
SMARCC1, ACO1, RGL2, JAG2, IRF2, UVRAG, GPX4, CHST15, AKR7A2, DESI1, IRF1, SEMA3D, AURKB, SCN9A, PAEP, MSN, TNF, MTRR, DKK2, GFRA2, COPS5, IRAK4, DEPTOR, CASP2, CEL,
AICDA, ARR3, GPNMB, KRT8, RABGEF1, ART1, KRT19, WT1, TAFA5, PDIK1L, HTATIP2, SERPINF1, SRPX2, NOS1, MMS19, S100A9, NELFE, PRKCB, FASLG, PLEK, TK1, CXCR2, DNASE1, PARN, SINHCAF,
MUC13, EHF, WLS, PCNA, RNASE1, SCNN1G, SERPINH1, CEBPB, ANGPT2, TERF2IP, CDCP1, TBK1, INSR, ESR1, CTPS1, SMYD2, ANXA5, NUPR1, LFNG, CCND1, RPL34, CCL28, ATN1, TUBA1B, LPAR2,
MADD, TM4SF1, PLK1, TRIM28, RNF2, ALDH1B1, CDKAL1, TPO, MYB, ACVRL1, PDCD1, CPN1, GABBR1, OLFM4, CPQ, OLR1, CIAPIN1, MFAP1, PRKAR2A, AVP, SIRT2, TULP3, DUSP1, DNM2, IDO1,
ALDH1A3, PSRC1, NECTIN3, ROS1, ADH1A, DKK4, OSBP, CEACAM6, UMPS, GGT1, RPS6KA3, TOP1, SSTR2, HOXB7, RAB27B, TNS3, KLK3, PLAAT4, EIF6, TP53INP1, DLL4, NEK2, SMAD3, ME3, JUN,
RER1, CLIC3, CCR5, MUL1, HS3ST3B1, ALPP, ERCC2, VASH2, ICAM1, INSIG2, ADRB2, SDF4, KIF3B, SAFB, MLXIP, AREG, LIN28A, MSH6, MSH2, WWOX, HTR1D, HCRT, IL20, CD36, NR4A1,
MUC16, CLPTM1L, SRPK2, CDK8, SIRT4, PRKD1, HSPA2, SOX4, NRP1, MTPAP, HCAR1, ITIH5, GNE, NOSTRIN, CDH5, C3, SCO2, SRCIN1, TRH, PALLD, EPHB3, IRF8, SHC1, WEE1, HPD,
HLA-C, RAB27A, SMAD7, GJB1, PRDM1, GNA15, COP1, PCYT1A, FAS, EPHB2, SPOCK1, EIF5A, CIB1, RALA, BUB3, KCNK2, IL4R, ANKRD36B, CTNND1, CDK5R2, TAFAZZIN, PARG, SULT1A1, NCSTN, SLC25A3,
TYMP, IL22RA1, EYA2, TFAP2A, YEATS4, FHL2, TRPM7, ROR2, ADIPOQ, SP1, L1CAM, MATK, MICA, NUCLEOLIN, PTK6, GPC1, ASAP2, SLC29A1, CDKN2A, VAV3, LIMK2, MAL2, HSPE1, CX3CL1, MSMB,
DUSP28, MCIDAS, IL33, KSR1, NEBL, C9, HRAS, EPHA4, EXOC2, CCN5, DCTN6, CACYBP, PEBP1, HNRNPK, IL13RA2, PALD1, MTSS1, PIGR, GSTK1, ALK, TPD52, TNFRSF1B, GLP1R, OTUD7B, GDE1,
TRA, F10, VTN, ALKBH5, MME, TMED7-TICAM2, MAML3, NPTX2, HAMP, NUMB, NEDD8, FOLH1, SPARC, GCG, MMP14, SHH, ASTN2, RDX, APOA1, FLVCR1, NUAK1, CTRC, S100A1, SNCG, TICAM2,
MCL1, YTHDC2, KMT2A, ULBP2, RAB14, TTF2, TAC1, CDK5, KLK10, PECAM1, STIP1, NR5A2, IRF6, RNASE3, HNF1A, NAMPT, CDH10, STK33, SLC16A4, FUNDC2, DENR, SRF, MTOR, GOT2, DICER1,
DESI2, PPID, HK2, LGMN, KLF11, C1QBP, NBL1, CMA1, TBX3, SMAD6, POU5F1, BTK, COL6A2, RICTOR, MARCHF8, RPP14, APOA2, UQCRFS1, PCBP1, PDE8A, ARHGAP24, RAD17, INTS11, RETN, LAMTOR2,
WNK1, PARP4, CASP1, MYLIP, SPHK2, GDF10, GGTLC3, BTC, ZGLP1, PRDX1, NT5C3A, KDM3A, JADE1, MIIP, PROM1, PIP5K1A, DVL2, HLA-DRB1, TGM2, SNX6, PENK, PLOD2, BSND, KISS1R, SUB1,
PTH, CD276, BRAF, PPM1H, PTK2B, TUFT1, PIK3CB, NOB1, MED1, ACKR3, FOSB, DCK, CKLF, IGF2BP1, CLDN18, KL, EZR, CD74, CTCF, MAGEH1, RASA1, CRISP1, TM4SF18, PPP1R1A, ELK3,
CXCR1, TNFRSF10B, KCNQ1, CENPX, PTGR2, ZNF654, FANCD2, ITGA3, IL10, H4C11, MAPKAPK2, ZBTB16, GABRP, GRB2, PDS5B, ALPG, CDH11, FRZB, F2R, ALDH2, CDC25A, MCHR2, TP53BP1, PGGT1B, HASPIN,
GLUD1, ARID2, TRIM13, FCGR3A, ANXA10, PDAP1, PRKAA1, S100A8, GJA1, PAK4, KDM1A, EGFR, TMEM37, CBR1, HAP1, CYP51A1, RAB11FIP4, MSI2, LIAT1, TSPO, RIPK3, AQP3, ASNS, QKI, CAB39,
CD101, NOTCH1, MST1R, MYDGF, LEPR, ZEB1, SEL1L, CRY1, SERPINA3, MYOF, LTA, ZEB2, PTN, SCN10A, CCL8, ABCC1, BASP1, KMT5C, PPP1R14A, SIN3B, IL13, ABCC4, LONP1, MS4A1, LETMD1,
KHDRBS1, LPA, TICAM1, IL23A, H4C16, IL1A, SMARCA2, EDNRA, ACKR5, CLMB, BAK1, NFKB1, VTCN1, SEMA5A, PIP4K2B, FOXM1, HNF1B, H4C2, SOX15, TNK1, ADRA1A, MTDH, ACR, BRS3, BMP2,
ERCC4, BIRC3, FOSL1, APAF1, RBM14-RBM4, B3GALT5, KDM6A, BCHE, F2, CDCA5, PTEN, EDNRB, TLR3, CNBP, PDHX, PALB2, BCL11A, THBS2, FGFR1, VAV1, DACH1, PNP, TMSB4X, BAD, MCAT,
P2RY2, PCBP3, HGF, RMDN1, RELN, TOPBP1, PAK2, CCN6, CEMIP, SOX6, ESRRB, TAT, HSPA5, SIX1, SMAD1, HDGF, MAP3K20, PHB2, CHEK1, CEACAM5, METTL3, PRSS1, IL21R, GPR151, XRCC1,
CD14, IL15, SMN1, REG4, H1-5, NF2, SLC25A45, POLD1, HDAC9, MUC2, CRY2, LGR6
